dTDP biosynthetic process
Gallus gallus, Gene Ontology annotations

The chemical reactions and pathways resulting in the formation of dTDP, deoxyribosylthymine diphosphate (2'-deoxyribosylthymine5'-diphosphate).

Identifier: GO:0006233
Synonyms: dTDP anabolism; dTDP biosynthesis; dTDP formation; dTDP synthesis
Parent terms: is a pyrimidine deoxyribonucleoside diphosphate biosynthetic process; is a pyrimidine deoxyribonucleotide biosynthetic process; is a dTDP metabolic process
Aspect: biological process
Evidence codes: IBA biological aspect of ancestor; IEA electronic annotation

Genes annotated directly (3):
- CMPK2 (cytidine/uridine monophosphate kinase 2): involved in, IEA; IBA
- A0A8V0XCV0: involved in, IEA
- DTYMK (deoxythymidylate kinase): involved in, IEA
